# Hypovolemia

Organism: Homo sapiens
Source: Enrichr library DisGeNET
Set type: genes associated with a disease
Resource: https://www.disgenet.org

Genes (14):
GCK, ZFP57, STX3, CYP11A1, PDX1, PLAGL1, KCNJ11, MMP2, INS, HYMAI, HSD3B2, MYO5B, STAT3, ABCC8
